Cellular Response to Molecule of Bacterial Origin (GO:0071219)
Homo sapiens, Enrichr library GO Biological Process 2026

Set type: genes annotated to a Gene Ontology biological process
Resource: http://www.geneontology.org/

Genes (122):
- ACOD1 (aconitate decarboxylase 1)
- ADAM9 (ADAM metallopeptidase domain 9)
- AHR (aryl hydrocarbon receptor)
- ANKRD1 (ankyrin repeat domain 1)
- AXL (AXL receptor tyrosine kinase)
- B2M (beta-2-microglobulin)
- BCL10 (BCL10 immune signaling adaptor)
- BPI (bactericidal permeability increasing protein)
- CACTIN (cactin, spliceosome C complex subunit)
- CARD16 (caspase recruitment domain family member 16)
- CASP1 (caspase 1)
- CASP7 (caspase 7)
- CCL2 (C-C motif chemokine ligand 2)
- CCL27 (C-C motif chemokine ligand 27)
- CCL28 (C-C motif chemokine ligand 28)
- CCR5 (C-C motif chemokine receptor 5)
- CD14 (CD14 molecule)
- CD180 (CD180 molecule)
- CD200 (CD200 molecule)
- CD274 (CD274 molecule)
- CD68 (CD68 molecule)
- CD80 (CD80 molecule)
- CD86 (CD86 molecule)
- CDC73 (cell division cycle 73)
- CHMP5 (charged multivesicular body protein 5)
- CTR9 (CTR9 component of Paf1/RNA polymerase II complex)
- CTSG (cathepsin G)
- CX3CR1 (C-X3-C motif chemokine receptor 1)
- CXCL10 (C-X-C motif chemokine ligand 10)
- CXCL13 (C-X-C motif chemokine ligand 13)
- CXCL5 (C-X-C motif chemokine ligand 5)
- CXCL6 (C-X-C motif chemokine ligand 6)
- CXCL8 (C-X-C motif chemokine ligand 8)
- CXCL9 (C-X-C motif chemokine ligand 9)
- CYRIB (CYFIP related Rac1 interactor B)
- DAB2IP (DAB2 interacting protein)
- DEFB124 (defensin beta 124)
- DEFB131A (defensin beta 131A)
- FCAR (Fc alpha receptor)
- FZD5 (frizzled class receptor 5)
- GBP2 (guanylate binding protein 2)
- GBP3 (guanylate binding protein 3)
- GFI1 (growth factor independent 1 transcriptional repressor)
- GIT1 (GIT ArfGAP 1)
- GSTP1 (glutathione S-transferase pi 1)
- HMGB1 (high mobility group box 1)
- HMGB2 (high mobility group box 2)
- IL10 (interleukin 10)
- IL18 (interleukin 18)
- IL18R1 (interleukin 18 receptor 1)
- IL18RAP (interleukin 18 receptor accessory protein)
- IL1A (interleukin 1 alpha)
- IL1B (interleukin 1 beta)
- IL36A (interleukin 36 alpha)
- IL36B (interleukin 36 beta)
- IL36G (interleukin 36 gamma)
- IL36RN (interleukin 36 receptor antagonist)
- IL37 (interleukin 37)
- IL38 (interleukin 38)
- IL6 (interleukin 6)
- IRF5 (interferon regulatory factor 5)
- IRGM (immunity related GTPase M)
- LBP (lipopolysaccharide binding protein)
- LDOC1 (LDOC1 regulator of NFKB signaling)
- LILRB1 (leukocyte immunoglobulin like receptor B1)
- LILRB2 (leukocyte immunoglobulin like receptor B2)
- LY96 (lymphocyte antigen 96)
- MAPK14 (mitogen-activated protein kinase 14)
- MAPK8 (mitogen-activated protein kinase 8)
- MEF2C (myocyte enhancer factor 2C)
- MMP3 (matrix metallopeptidase 3)
- MMP8 (matrix metallopeptidase 8)
- MMP9 (matrix metallopeptidase 9)
- MYD88 (MYD88 innate immune signal transduction adaptor)
- NFKB1 (nuclear factor kappa B subunit 1)
- NFKBIB (NFKB inhibitor beta)
- NFKBIL1 (NFKB inhibitor like 1)
- NLRP3 (NLR family pyrin domain containing 3)
- NLRP7 (NLR family pyrin domain containing 7)
- NOD2 (nucleotide binding oligomerization domain containing 2)
- NR1D1 (nuclear receptor subfamily 1 group D member 1)
- NR1H3 (nuclear receptor subfamily 1 group H member 3)
- NR1I2 (nuclear receptor subfamily 1 group I member 2)
- NUGGC (nuclear GTPase, germinal center associated)
- PABPN1 (poly(A) binding protein nuclear 1)
- PAF1 (PAF1 component of Paf1/RNA polymerase II complex)
- PDCD1LG2 (programmed cell death 1 ligand 2)
- PDCD4 (programmed cell death 4)
- PDE4B (phosphodiesterase 4B)
- PF4 (platelet factor 4)
- PF4V1 (platelet factor 4 variant 1)
- PLAA (phospholipase A2 activating protein)
- PPBP (pro-platelet basic protein)
- PPM1E (protein phosphatase, Mg2+/Mn2+ dependent 1E)
- PYCARD (PYD and CARD domain containing)
- RELA (RELA proto-oncogene, NF-kB subunit)
- RHOA (ras homolog family member A)
- SBNO2 (strawberry notch homolog 2)
- SELENOS (selenoprotein S)
- SERPINE1 (serpin family E member 1)
- SHPK (sedoheptulokinase)
- STAP1 (signal transducing adaptor family member 1)
- TICAM1 (TIR domain containing adaptor molecule 1)
- TICAM2 (TIR domain containing adaptor molecule 2)
- TIRAP (TIR domain containing adaptor protein)
- TLR2 (toll like receptor 2)
- TLR4 (toll like receptor 4)
- TNF (tumor necrosis factor)
- TNFAIP3 (TNF alpha induced protein 3)
- TNFRSF1B (TNF receptor superfamily member 1B)
- TNFSF4 (TNF superfamily member 4)
- TNIP1 (TNFAIP3 interacting protein 1)
- TNIP2 (TNFAIP3 interacting protein 2)
- TNIP3 (TNFAIP3 interacting protein 3)
- TRAF6 (TNF receptor associated factor 6)
- TRIM41 (tripartite motif containing 41)
- UPF1 (UPF1 RNA helicase and ATPase)
- VIM (vimentin)
- WNT5A (Wnt family member 5A)
- XBP1 (X-box binding protein 1)
- ZC3H12A (zinc finger CCCH-type containing 12A)
- ZFP36 (ZFP36 zinc finger CCCH-type)
